# cytochrome-c oxidase activity

Organism: Danio rerio
Source: Gene Ontology annotations
Aspect: molecular function
Evidence codes: IBA biological aspect of ancestor; IEA electronic annotation; IMP mutant phenotype; ISS sequence or structural similarity

Catalysis of the reaction: 4 Fe(II)-[cytochrome c] + O2 + 8 H+(in) = 4 Fe(III)-[cytochrome c] + 2 H2O + 4 H+(out).

Genes annotated directly (4):
- cox6c (cytochrome c oxidase subunit 6C): contributes to, IBA
- cox5ab (cytochrome c oxidase subunit 5Ab): enables, IMP PMID:17761683
- mt-co1 (cytochrome c oxidase I, mitochondrial): contributes to, IBA | enables, IEA; ISS
- mt-co3 (cytochrome c oxidase III, mitochondrial): contributes to, IBA | enables, IEA; ISS

Identifier: GO:0004129
Synonyms: cytochrome c oxidase activity
Parent terms: is a electron transfer activity; is a proton transmembrane transporter activity; is a oxidoreduction-driven active transmembrane transporter activity; is a oxidoreductase activity, acting on a heme group of donors; is a active monoatomic ion transmembrane transporter activity
